# increased brain internal capsule size

Organism: Mus musculus
Source: Mouse Genome Informatics, Mammalian Phenotype annotations of single-gene genotypes

greater size of the area of white matter in the brain that lies between the lenticular and caudate nuclei, and contains a group of myelinated ascending and descending axonal fiber tracts that connects the cerebral cortex to the brain stem and spinal cord

Genes whose perturbation gives this phenotype (1):
- Kptn (kaptin): Kptn<tm1a(EUCOMM)Wtsi>/Kptn<tm1a(EUCOMM)Wtsi> PMID:37437211

Identifier: MP:0012461
Synonyms: enlarged brain internal capsule; enlarged internal capsule of telencephalon
Parent terms: is a abnormal brain internal capsule morphology
